# Acidosis, Lactic

Organism: Homo sapiens
Source: Harmonizome dataset DisGeNET Gene-Phenotype Associations
Set type: phenotype
Association: gene-phenotype associations curated from genetic association studies
Measurement: genetic association by data aggregation from genome-wide association and other genetic association studies

Genes (194):
RNPS1, COX10, TSFM, ALB, NDUFS1, PLAT, SCO1, SRSF2, PCCA, SDHA, ECHS1, TRMT10C, NDUFAF6, SCO2, ATP5F1D, NDUFAF2, MT-ND2, SLC37A4, BCKDHB, NDUFAF4, NDUFAF3, FARS2, ARRDC4, SLC47A1, NAXE,
MT-ND1, PCCB, MRPS16, NDUFV1, PUS1, MET, SLC5A2, TNF, GSTZ1, IBA57, TRMU, MICOS13, AARS2, NUBPL, UQCC3, NDUFB9, SLC25A19, MRPS22, COQ9, SURF1, BOLA3, ATP5F1E, NDUFA5, HADHB, MRPS34,
RRM2B, PREPL, PHKA2, BCS1L, ATPAF2, PDHX, MT-CO1, MRPS14, SFXN4, NDUFA10, MT-ND5, NDUFS8, AGK, HADH, IL6, DBT, IL10, NDUFAF1, NDUFAF5, PCK1, MT-CO3, TTR, COX14, GFER, GTPBP3,
BCKDHA, TMEM126B, CA2, PHKG2, SUCLA2, TYMP, PET100, ELAC2, ALDOB, CAMKMT, LRPPRC, MLYCD, MT-ND6, NDUFS2, NDUFS4, SERAC1, CHAT, TANGO2, NDUFV2, AQP9, USP18, MAP2K7, DLAT, TPK1, OPA1,
UQCRFS1, MIPEP, PPM1B, NDUFA1, TACO1, NDUFB10, LARS2, TFAM, COX20, COX6B1, RMND1, CYC1, PC, MB, TMEM70, TXNIP, DNM1L, DGUOK, COQ2, KARS1, VARS2, FBP1, FBXL4, NDUFS6, PDHB,
NDUFS3, SLC3A1, LARS1, COX15, MT-CYB, NDUFB11, SI, COQ8A, MRPS7, G6PC1, LYRM4, NDUFA6, ALDH7A1, COX8A, SLC25A3, LIAS, DLD, FH, PNPLA8, ATF4, HADHA, SUCLG1, UQCRB, LYRM7, CA5A,
ACAD9, PTBP1, LIPT2, ISCU, ABCB6, MT-ND4, PDP1, FASTKD2, EARS2, LIPT1, TIMM50, HSD17B10, MGAM, UQCRQ, YARS2, TIMMDC1, COA6, COA8, MPC1, MTO1, HSPA5, MT-ND3, NDUFB3, RPS6KA3, ETHE1,
SLC25A4, PTGS1, MPV17, EXOSC9, ATAD3A, SLC25A42, PDHA1, NDUFA11, NDUFS7, MT-CO2, UQCC2, TUFM, FOXRED1, TK2, POLG, NFU1, SLC25A13, ZDHHC13, WARS2

Link: https://www.disgenet.org/browser/0/1/0/C0001125
